# cellular response to vitamin D

Organism: Danio rerio
Source: Gene Ontology annotations
Aspect: biological process
Evidence codes: IMP mutant phenotype

Any process that results in a change in state or activity of a cell (in terms of movement, secretion, enzyme production, gene expression, etc.) as a result of a vitamin D stimulus.

Genes annotated directly (2):
- cyp2r1 (cytochrome P450 family 2 subfamily R member 1): acts upstream of or within, IMP PMID:26365513
- cxcl8a (C-X-C motif chemokine ligand 8a): acts upstream of or within, IMP PMID:27705794

Identifier: GO:0071305
Synonyms: cellular response to calciferol
Parent terms: is a response to vitamin D; is a cellular response to vitamin; is a cellular response to lipid; is a cellular response to oxygen-containing compound
